Relations of Homo sapiens TOP3B in MSigDB transcription factor motif sets, through Pathway Commons

TOP3B has its expression controlled by HNF1A; POU3F2.